# Ep300 (E1A binding protein p300) (part 1 of 5)

Organism: Mus musculus
Source: TFLink, small- and large-scale evidence

Targets (16114):
1110004F10Rik, 1500011B03Rik, 1600014C23Rik, 1700001J03Rik, 1700001K19Rik, 1700001O22Rik, 1700003F12Rik, 1700010I14Rik, 1700018B08Rik, 1700020A23Rik, 1700020L13Rik, 1700020N01Rik, 1700025C18Rik, 1700028K03Rik, 1700029H14Rik, 1700056E22Rik, 1700064H15Rik, 1700067P10Rik, 1700069L16Rik, 1700102P08Rik, 1700109H08Rik, 1810010H24Rik, 1810024B03Rik, 1810049J17Rik, 1810062G17Rik,
2010109A12Rik, 2010315B03Rik, 2200002D01Rik, 2200002J24Rik, 2210016L21Rik, 2210418O10Rik, 2310009B15Rik, 2310022A10Rik, 2310033P09Rik, 2310034G01Rik, 2310057M21Rik, 2310061I04Rik, 2310079G19Rik, 2410002F23Rik, 2410137M14Rik, 2510039O18Rik, 2610008E11Rik, 2610021A01Rik, 2610028H24Rik, 2610318N02Rik, 2700049A03Rik, 2810021J22Rik, 2810408A11Rik, 2900026A02Rik, 3110001I22Rik,
3110070M22Rik, 3110082J24Rik, 3300002I08Rik, 3830408C21Rik, 4833439L19Rik, 4921504E06Rik, 4921513I03Rik, 4930404H24Rik, 4930407I10Rik, 4930408O17Rik, 4930438A08Rik, 4930442H23Rik, 4930444P10Rik, 4930447A16Rik, 4930447C04Rik, 4930455H04Rik, 4930470P17Rik, 4930474N05Rik, 4930503B20Rik, 4930503L19Rik, 4930507D05Rik, 4930519G04Rik, 4930519P11Rik, 4930522L14Rik, 4930523C07Rik,
4930524J08Rik, 4930535I16Rik, 4930544D05Rik, 4930544L04Rik, 4930550C14Rik, 4930553M12Rik, 4930555F03Rik, 4930558K02Rik, 4930564D02Rik, 4930579F01Rik, 4930595D18Rik, 4931422A03Rik, 4931429L15Rik, 4933402D24Rik, 4933406P04Rik, 4933408J17Rik, 4933415A04Rik, 4933424G06Rik, 4933427D14Rik, 4933428G20Rik, 4933430I17Rik, 5530401A14Rik, 5730507C01Rik, 5730522E02Rik, 5730596B20Rik,
6030452D12Rik, 6030469F06Rik, 6030498E09Rik, 6330409D20Rik, 6430548M08Rik, 6430550D23Rik, 6820408C15Rik, 8030441M13Rik, 8030474K03Rik, 9030612E09Rik, 9130008F23Rik, 9130213A22Rik, 9130230L23Rik, 9430015G10Rik, 9430069I07Rik, 9430097D07Rik, 9530068E07Rik, 9630041A04Rik, 9830107B12Rik, 9930022D16Rik, 9930111J21Rik1, 9930111J21Rik2, A130051J06Rik, A130057D12Rik, A1cf,
A230052G05Rik, A2m, A330017A19Rik, A3galt2, A430033K04Rik, A4galt, A530016L24Rik, A530064D06Rik, A530084C06Rik, A630001G21Rik, A630023A22Rik, A630073D07Rik, A630076J17Rik, A630095N17Rik, A730049H05Rik, A730061H03Rik, A730071L15Rik, A830005F24Rik, A830031A19Rik, A930002H24Rik, A930003A15Rik, A930004D18Rik, A930009A15Rik, A930033H14Rik, AA474408,
AA986860, Aaas, Aacs, Aadat, Aagab, Aak1, Aamdc, Aamp, Aanat, Aar2, Aars1, Aars2, Aarsd1, Aasdh, Aasdhppt, Aass, Aatf, Aatk, AB124611, Abat, Abca1, Abca12, Abca14, Abca17, Abca2,
Abca3, Abca4, Abca5, Abca6, Abca7, Abca8a, Abca8b, Abcb10, Abcb11, Abcb1a, Abcb1b, Abcb4, Abcb6, Abcb7, Abcb8, Abcb9, Abcc1, Abcc10, Abcc2, Abcc3, Abcc4, Abcc5, Abcc8, Abcc9, Abcd1,
Abcd2, Abcd3, Abcd4, Abce1, Abcf1, Abcf2, Abcf3, Abcg1, Abcg2, Abcg3, Abcg4, Abcg5, Abcg8, Abhd10, Abhd11, Abhd12, Abhd12b, Abhd13, Abhd14a, Abhd14b, Abhd15, Abhd16a, Abhd16b, Abhd17a, Abhd17b,
Abhd17c, Abhd18, Abhd2, Abhd3, Abhd4, Abhd5, Abhd6, Abhd8, Abi1, Abi2, Abi3, Abitram, Abl1, Abl2, Ablim1, Ablim2, Ablim3, Abo, Abr, Abra, Abracl, Abraxas1, Abraxas2, Abt1, Abtb1,
Abtb2, Abtb3, Acaa1a, Acaa1b, Acaa2, Acaca, Acacb, Acad10, Acad11, Acad12, Acad8, Acad9, Acadl, Acadm, Acads, Acadsb, Acadvl, Acap1, Acap2, Acap3, Acat1, Acat2, Acat3, Acbd3, Acbd4,
Acbd5, Acbd6, Acbd7, Accs, Acd, Ace, Acer1, Acer2, Acer3, Ache, Acin1, Ackr1, Ackr2, Ackr3, Ackr4, Ackr5, Acly, Acmsd, Acnat1, Acnat2, Aco1, Aco2, Acod1, Acot1, Acot11,
Acot12, Acot13, Acot2, Acot4, Acot5, Acot6, Acot7, Acot8, Acot9, Acox1, Acox2, Acox3, Acoxl, Acp1, Acp2, Acp3, Acp5, Acp6, Acp7, Acrbp, Acsbg1, Acsbg2, Acsbg3, Acsf2, Acsf3,
Acsl1, Acsl3, Acsl4, Acsl5, Acsl6, Acsm1, Acsm3, Acsm5, Acss1, Acss2, Acss3, Acta1, Actb, Actbl2, Actc1, Actg1, Actg2, Actl10, Actl6a, Actl6b, Actl9, Actn1, Actn2, Actn3, Actn4,
Actr10, Actr1a, Actr1b, Actr2, Actr3, Actr3b, Actr5, Actr6, Actr8, Actrt3, Acvr1, Acvr1b, Acvr1c, Acvr2a, Acvr2b, Acvrl1, Acy1, Acy3, Acyp1, Ada, Adad2, Adam10, Adam11, Adam12, Adam15,
Adam17, Adam19, Adam1a, Adam1b, Adam2, Adam22, Adam23, Adam3, Adam32, Adam33, Adam5, Adam8, Adam9, Adamts1, Adamts10, Adamts12, Adamts13, Adamts14, Adamts16, Adamts17, Adamts18, Adamts19, Adamts2, Adamts20, Adamts3,
Adamts4, Adamts5, Adamts6, Adamts7, Adamts8, Adamts9, Adamtsl1, Adamtsl2, Adamtsl3, Adamtsl4, Adamtsl5, Adap1, Adap2, Adar, Adarb1, Adarb2, Adat1, Adat2, Adat3, Adck1, Adck2, Adck5, Adcy1, Adcy10, Adcy3,
Adcy4, Adcy5, Adcy6, Adcy7, Adcy9, Adcyap1r1, Add1, Add2, Add3, Adgb, Adgra1, Adgra2, Adgra3, Adgrb1, Adgrb2, Adgrb3, Adgrd1, Adgre1, Adgre4, Adgre5, Adgrf1, Adgrf3, Adgrf4, Adgrf5, Adgrg1,
Adgrg2, Adgrg3, Adgrg4, Adgrg5, Adgrg6, Adgrg7, Adgrl1, Adgrl2, Adgrl3, Adgrl4, Adgrv1, Adh1, Adh4, Adh5, Adh7, Adhfe1, Adi1, Adig, Adipoq, Adipor1, Adipor2, Adk, Adm, Adm2, Adnp,
Adnp2, Ado, Adora1, Adora2b, Adora3, Adpgk, Adprh, Adprhl1, Adprm, Adprs, Adra1a, Adra1b, Adra1d, Adra2b, Adrb2, Adrb3, Adrm1, Adsl, Adss1, Adss2, Adtrp, Aebp1, Aebp2, Aen, Afap1,
Afap1l1, Afap1l2, Afdn, Aff1, Aff2, Aff4, Afg1l, Afg2a, Afg3l1, Afg3l2, Afmid, Afp, Aftph, Aga, Agap1, Agap3, Agbl2, Agbl3, Agbl4, Agbl5, Ager, Agfg1, Agfg2, Aggf1, Agk,
Agl, Agmat, Agmo, Ago1, Ago2, Ago3, Ago4, Agpat1, Agpat2, Agpat3, Agpat4, Agpat5, Agps, Agr2, Agrn, Agrp, Agt, Agtpbp1, Agtr1a, Agtrap, Agxt, Ahctf1, Ahcy, Ahcyl1, Ahcyl2,
Ahdc1, Ahi1, Ahnak, Ahnak2, Ahrr, Ahsa1, Ahsa2, Ahsg, AI182371, AI854703, AI987944, Aicda, Aida, Aif1, Aif1l, Aifm1, Aifm2, Aifm3, Aig1, Aim2, Aimp1, Aimp2, Aip, Aipl1, Aire,
Airim, Ajap1, Ajm1, Ajuba, Ak1, Ak2, Ak3, Ak4, Ak5, Ak6, Ak7, Ak8, Ak9, Akain1, Akap1, Akap10, Akap11, Akap12, Akap13, Akap14, Akap17b, Akap5, Akap6, Akap7, Akap8,
Akap8l, Akap9, Akip1, Akirin1, Akirin2, Akna, Aknad1, Akr1a1, Akr1b1, Akr1b10, Akr1b7, Akr1b8, Akr1c12, Akr1c13, Akr1c14, Akr1c18, Akr1c19, Akr1e1, Akr7a5, Akt1, Akt1s1, Akt2, Akt3, Aktip, Alad,
Alas1, Albfm1, Alcam, Aldh16a1, Aldh18a1, Aldh1a2, Aldh1a3, Aldh1b1, Aldh1l1, Aldh1l2, Aldh2, Aldh3a1, Aldh3a2, Aldh3b1, Aldh3b2, Aldh3b3, Aldh4a1, Aldh5a1, Aldh6a1, Aldh7a1, Aldh8a1, Aldh9a1, Aldoa, Aldob, Aldoc,
Alg1, Alg10, Alg11, Alg12, Alg13, Alg14, Alg2, Alg3, Alg5, Alg6, Alg8, Alg9, Alk, Alkbh1, Alkbh2, Alkbh3, Alkbh4, Alkbh5, Alkbh6, Alkbh7, Alkbh8, Allc, Alms1, Alox12, Alox12e,
Alox15, Alox5, Alox5ap, Alox8, Aloxe3, Alpk1, Alpk2, Alpk3, Alpl, Alppl2, Als2, Als2cl, Alx3, Alyref, Alyref2, Amacr, Ambn, Ambp, Ambra1, Amd1, Amdhd1, Amdhd2, Amer1, Amer3, Amfr,
Amhr2, Amigo1, Amigo2, Amigo3, Ammecr1, Ammecr1l, Amn1, Amot, Amotl1, Amotl2, Ampd2, Ampd3, Amph, Amt, Amy1, Amy2a1, Amz1, Amz2, Anapc1, Anapc10, Anapc11, Anapc13, Anapc15, Anapc16, Anapc2,
Anapc4, Anapc5, Anapc7, Ang, Ang2, Angel1, Angel2, Angpt1, Angpt2, Angpt4, Angptl1, Angptl2, Angptl3, Angptl4, Angptl6, Angptl8, Ank, Ank1, Ank2, Ank3, Ankdd1b, Ankef1, Ankfn1, Ankfy1, Ankhd1,
Ankib1, Ankk1, Ankle1, Ankle2, Ankmy1, Ankmy2, Ankra2, Ankrd1, Ankrd10, Ankrd11, Ankrd12, Ankrd13a, Ankrd13b, Ankrd13c, Ankrd13d, Ankrd16, Ankrd17, Ankrd2, Ankrd23, Ankrd24, Ankrd26, Ankrd27, Ankrd28, Ankrd29, Ankrd33b,
Ankrd34a, Ankrd34b, Ankrd34c, Ankrd35, Ankrd37, Ankrd39, Ankrd40, Ankrd42, Ankrd44, Ankrd45, Ankrd46, Ankrd48, Ankrd50, Ankrd52, Ankrd54, Ankrd55, Ankrd6, Ankrd60, Ankrd63, Ankrd9, Anks1, Anks1b, Anks3, Anks6, Ankub1,
Ankzf1, Anln, Ano1, Ano10, Ano2, Ano3, Ano4, Ano5, Ano6, Ano7, Ano8, Ano9, Anp32a, Anp32b, Anp32e, Anpep, Antkmt, Antxr1, Antxr2, Antxrl, Anxa1, Anxa11, Anxa2, Anxa2r2, Anxa3,
Anxa4, Anxa5, Anxa6, Anxa8, Aoah, Aoc1, Aoc3, Aopep, Aox1, Aox3, Aox4, Ap1ar, Ap1b1, Ap1g1, Ap1g2, Ap1m1, Ap1s1, Ap1s2, Ap1s3, Ap2a1, Ap2a2, Ap2b1, Ap2m1, Ap2s1, Ap3b1,
Ap3b2, Ap3d1, Ap3m1, Ap3m2, Ap3s1, Ap3s2, Ap4b1, Ap4e1, Ap4m1, Ap4s1, Ap5b1, Ap5m1, Ap5s1, Ap5z1, Apaf1, Apba1, Apba2, Apba3, Apbb1, Apbb1ip, Apbb2, Apbb3, Apc, Apc2, Apcdd1,
Apcs, Apeh, Apela, Apex1, Apex2, Aph1a, Aph1b, Aph1c, Api5, Apip, Aplf, Apln, Aplnr, Aplp1, Aplp2, Apmap, Apoa1, Apoa2, Apoa4, Apoa5, Apob, Apobec1, Apobec2, Apobec3, Apobr,
Apoc1, Apoc2, Apoc3, Apoc4, Apod, Apoe, Apoh, Apol6, Apol7c, Apol7e, Apold1, Apon, Apoo, Apool, App, Appbp2, Appl1, Appl2, Aprt, Aptx, Aqp1, Aqp11, Aqp3, Aqp4, Aqp5,
Aqp6, Aqp7, Aqp8, Aqp9, Aqr, Araf, Arap1, Arap2, Arap3, Arb2a, Arc, Arcn1, Arel1, Arf1, Arf2, Arf3, Arf4, Arf5, Arf6, Arfgap1, Arfgap2, Arfgap3, Arfgef1, Arfgef2, Arfgef3,
Arfip1, Arfip2, Arfrp1, Arg1, Arg2, Arglu1, Arhgap1, Arhgap10, Arhgap11a, Arhgap12, Arhgap15, Arhgap17, Arhgap18, Arhgap19, Arhgap20, Arhgap21, Arhgap22, Arhgap23, Arhgap24, Arhgap25, Arhgap26, Arhgap27, Arhgap28, Arhgap29, Arhgap30,
Arhgap31, Arhgap32, Arhgap33, Arhgap35, Arhgap36, Arhgap39, Arhgap4, Arhgap40, Arhgap42, Arhgap44, Arhgap45, Arhgap5, Arhgap6, Arhgap8, Arhgap9, Arhgdia, Arhgdib, Arhgdig, Arhgef1, Arhgef10, Arhgef10l, Arhgef11, Arhgef12, Arhgef15, Arhgef16,
Arhgef17, Arhgef18, Arhgef19, Arhgef2, Arhgef25, Arhgef26, Arhgef3, Arhgef33, Arhgef37, Arhgef38, Arhgef39, Arhgef4, Arhgef40, Arhgef5, Arhgef6, Arhgef7, Arhgef9, Arid1a, Arid1b, Arid2, Arid3a, Arid3b, Arid3c, Arid4a, Arid4b,
Arid5a, Arid5b, Arih1, Arih2, Ark2c, Ark2n, Arl1, Arl10, Arl11, Arl13b, Arl14ep, Arl15, Arl16, Arl2, Arl2bp, Arl3, Arl4a, Arl4c, Arl4d, Arl5a, Arl5b, Arl5c, Arl6, Arl6ip1, Arl6ip4,
Arl6ip5, Arl6ip6, Arl8a, Arl8b, Armc1, Armc10, Armc12, Armc2, Armc3, Armc5, Armc6, Armc7, Armc8, Armc9, Armcx1, Armcx3, Armcx4, Armcx5, Armcx6, Armh1, Armh3, Armh4, Arnt, Arnt2, Arpc1a,
Arpc1b, Arpc2, Arpc3, Arpc4, Arpc5, Arpc5l, Arpin, Arpp19, Arpp21, Arrb1, Arrb2, Arrdc1, Arrdc2, Arrdc3, Arrdc4, Arsa, Arsb, Arsg, Arsi, Arsk, Art1, Art2b, Art3, Art4, Art5,
Arv1, Arvcf, As3mt, Asah1, Asap1, Asap2, Asap3, Asb1, Asb10, Asb11, Asb13, Asb14, Asb15, Asb16, Asb18, Asb2, Asb3, Asb4, Asb6, Asb7, Asb8, Ascc1, Ascc2, Ascc3, Ascl2,
Ascl4, Ascl5, Asf1a, Asf1b, Asgr1, Asgr2, Ash1l, Ash2l, Asic1, Asic2, Asic3, Asic4, Asic5, Asl, Asns, Asnsd1, Aspa, Aspdh, Aspg, Asph, Asphd1, Asphd2, Aspm, Asprv1, Aspscr1,
Asrgl1, Ass1, Aste1, Astl, Astn1, Asxl1, Asxl2, Asxl3, Atad1, Atad2, Atad2b, Atad3a, Atad5, Atat1, Atcay, Ate1, Atf1, Atf2, Atf3, Atf4, Atf5, Atf6, Atf6b, Atf7, Atf7ip,
Atg10, Atg101, Atg12, Atg13, Atg14, Atg16l1, Atg16l2, Atg2a, Atg2b, Atg3, Atg4a, Atg4b, Atg4c, Atg4d, Atg5, Atg5lrt, Atg7, Atg9a, Atg9b, Atic, Atl1, Atl2, Atl3, Atm, Atmin,
Atn1, Atoh1, Atoh8, Atosa, Atosb, Atox1, Atp10a, Atp10d, Atp11a, Atp11b, Atp11c, Atp12a, Atp13a1, Atp13a2, Atp13a3, Atp13a4, Atp1a1, Atp1a2, Atp1a3, Atp1a4, Atp1b1, Atp1b2, Atp1b3, Atp23, Atp2a1,
Atp2a2, Atp2a3, Atp2b1, Atp2b2, Atp2b4, Atp2c1, Atp2c2, Atp4a, Atp5f1a, Atp5f1b, Atp5f1c, Atp5f1d, Atp5f1e, Atp5if1, Atp5mc1, Atp5mc2, Atp5mc3, Atp5me, Atp5mf, Atp5mg, Atp5mj, Atp5mk, Atp5pb, Atp5pd, Atp5pf,
Atp5po, Atp6ap1, Atp6ap1l, Atp6ap2, Atp6v0a1, Atp6v0a2, Atp6v0a4, Atp6v0b, Atp6v0c, Atp6v0d1, Atp6v0d2, Atp6v0e, Atp6v0e2, Atp6v1a, Atp6v1b1, Atp6v1b2, Atp6v1c1, Atp6v1c2, Atp6v1d, Atp6v1e1, Atp6v1e2, Atp6v1f, Atp6v1g1, Atp6v1g2, Atp6v1g3,
Atp6v1h, Atp7a, Atp7b, Atp8a1, Atp8a2, Atp8b1, Atp8b2, Atp8b3, Atp8b4, Atp8b5, Atp9a, Atp9b, Atpaf1, Atpaf2, Atpsckmt, Atr, Atraid, Atrip, Atrn, Atrnl1, Atrx, Atxn1, Atxn10, Atxn1l, Atxn2,
Atxn2l, Atxn3, Atxn7, Atxn7l1, Atxn7l2, Atxn7l3, Atxn7l3b, AU015836, AU018091, AU040320, AU041133, Auh, Aunip, Aup1, Aurka, Aurkaip1, Aurkb, Auts2, Aven, Avil, Avl9, Avp, Avpi1, AW146154, AW551984,
AW554918, Awat1, Axdnd1, Axin1, Axin2, Axl, AY074887, Aym1, Azgp1, Azi2, Azin1, Azin2, B230104I21Rik, B230217C12Rik, B230307C23Rik, B2m, B3galnt1, B3galnt2, B3galt1, B3galt2, B3galt4, B3galt5, B3galt6, B3galt9, B3gat1,
B3gat3, B3glct, B3gnt2, B3gnt3, B3gnt5, B3gnt6, B3gnt7, B3gnt8, B3gnt9, B430218F22Rik, B430305J03Rik, B4galnt1, B4galnt2, B4galnt3, B4galnt4, B4galt1, B4galt2, B4galt3, B4galt4, B4galt5, B4galt6, B4galt7, B4gat1, B630019K06Rik, B930094E09Rik,
B9d1, B9d2, Baalc, Babam1, Babam2, Bacc1, Bace1, Bace2, Bach1, Bach2, Bad, Bag1, Bag2, Bag3, Bag4, Bag5, Bag6, Bahcc1, Bahd1, Baiap2, Baiap2l1, Baiap2l2, Baiap3, Bak1, Bambi,
Banf1, Bank1, Banp, Bap1, Bard1, Barhl1, Barx1, Barx2, Basp1, Batf, Batf2, Batf3, Bax, Baz1a, Baz1b, Baz2a, Baz2b, BB014433, Bbc3, Bbip1, Bbof1, Bbox1, Bbs1, Bbs10, Bbs12,
Bbs2, Bbs4, Bbs5, Bbs7, Bbs9, Bbx, BC016579, BC024139, BC024978, BC025920, BC029722, BC034090, BC035044, BC035947, BC048679, BC049762, BC051142, BC106179, Bcam, Bcan, Bcap29, Bcap31, Bcar1, Bcar3, Bcas1,
Bcas2, Bcas3, Bcat1, Bcat2, Bccip, Bcdin3d, Bche, Bckdha, Bckdhb, Bckdk, Bcl10, Bcl11a, Bcl11b, Bcl2, Bcl2a1a, Bcl2a1b, Bcl2a1c, Bcl2a1d, Bcl2l1, Bcl2l10, Bcl2l11, Bcl2l12, Bcl2l13, Bcl2l14, Bcl2l15,
Bcl2l2, Bcl3, Bcl6, Bcl6b, Bcl7a, Bcl7b, Bcl7c, Bcl9, Bcl9l, Bclaf1, Bclaf3, Bco1, Bcor, Bcorl1, Bcr, Bcs1l, Bdh1, Bdh2, Bdkrb2, Bdnf, Bdp1, Bean1, Becn1, Begain, Bend3,
Bend4, Bend5, Bend6, Bend7, Best1, Best3, Bet1, Bet1l, Bex3, Bex6, Bfar, Bfsp1, Bfsp2, Bglap, Bglap3, Bgn, Bhlha15, Bhlha9, Bhlhb9, Bhlhe22, Bhlhe23, Bhlhe40, Bhlhe41, Bhmt, Bicc1,
Bicd1, Bicd2, Bicdl1, Bicdl2, Bid, Bik, Bin1, Bin2, Bin3, Birc2, Birc3, Birc5, Birc6, Birc7, Bivm, Blcap, Blk, Blm, Blmh, Blnk, Bloc1s1, Bloc1s2, Bloc1s3, Bloc1s4, Bloc1s5,
Bloc1s6, Bltp1, Bltp3a, Bltp3b, Blvra, Blvrb, Blzf1, Bmal1, Bmal2, Bmerb1, Bmf, Bmi1, Bmp1, Bmp2k, Bmp4, Bmp6, Bmp7, Bmp8a, Bmp8b, Bmper, Bmpr1a, Bmpr1b, Bmpr2, Bms1, Bmx,
Bmyc, Bnc1, Bnc2, Bnip1, Bnip2, Bnip3, Bnip3l, Boc, Bod1, Bod1l, Bok, Bola1, Bola2, Bola3, Boll, Bop1, Bora, Borcs5, Borcs6, Borcs7, Borcs8, Bpgm, Bphl, Bpi, Bpifa3,
Bpifb4, Bpifb5, Bpifc, Bpnt1, Bpnt2, Bptf, Braf, Brap, Brat1, Brca1, Brca2, Brcc3, Brd1, Brd10, Brd2, Brd3, Brd4, Brd7, Brd8, Brd9, Brdt, Brf1, Brf2, Bri3, Bri3bp,
Bricd5, Brinp1, Brinp2, Brip1, Brix1, Brk1, Brme1, Brms1, Brms1l, Brox, Brpf1, Brpf3, Brsk1, Brsk2, Brwd1, Brwd3, Bscl2, Bsdc1, Bsg, Bsn, Bspry, Bst1, Bst2, Bsx, Btaf1,
Btbd1, Btbd10, Btbd16, Btbd18, Btbd19, Btbd2, Btbd3, Btbd6, Btbd7, Btbd8, Btbd9, Btc, Btd, Btf3, Btf3l4, Btg1, Btg2, Btg3, Btk, Btla, Btn2a2, Btnl10, Btnl9, Btrc, Bub1,
Bub1b, Bub3, Bud13, Bud23, Bud31, Bysl, Bzw1, Bzw2, C130032M10Rik, C130050O18Rik, C1d, C1galt1, C1galt1c1, C1qa, C1qb, C1qbp, C1qc, C1ql1, C1ql3, C1ql4, C1qtnf1, C1qtnf2, C1qtnf3, C1qtnf4, C1qtnf5,
C1qtnf6, C1qtnf7, C1qtnf9, C1ra, C1rb, C1rl, C1s1, C1s2, C2, C2cd2, C2cd2l, C2cd3, C2cd4b, C2cd4c, C2cd4d, C2cd5, C3, C3ar1, C4b, C5ar1, C5ar2, C7, C730034F03Rik, C8b, C8g,
Ca1, Ca10, Ca11, Ca12, Ca13, Ca14, Ca2, Ca3, Ca5a, Ca6, Ca7, Ca8, Ca9, Caap1, Cab39, Cab39l, Cabcoco1, Cabin1, Cables1, Cables2, Cabp1, Cabp2, Cabp4, Cabyr, Cacfd1,
Cachd1, Cacna1a, Cacna1b, Cacna1c, Cacna1d, Cacna1e, Cacna1g, Cacna1h, Cacna1i, Cacna1s, Cacna2d1, Cacna2d2, Cacna2d4, Cacnb1, Cacnb2, Cacnb3, Cacnb4, Cacng1, Cacng2, Cacng3, Cacng5, Cacng6, Cacng7, Cacng8, Cactin,
Cacul1, Cacybp, Cad, Cadm1, Cadm2, Cadm3, Cadm4, Cadps2, Cage1, Calb1, Calca, Calcoco1, Calcoco2, Calcr, Calcrl, Cald1, Calhm2, Calhm5, Calhm6, Calm1, Calm2, Calm3, Calm4, Calm5, Calml3,
Calml4, Calr, Calr3, Calr4, Calu, Caly, Camk1, Camk1d, Camk1g, Camk2a, Camk2b, Camk2d, Camk2g, Camk2n1, Camk2n2, Camk4, Camkk1, Camkk2, Camkmt, Camkv, Caml, Camp, Camsap1, Camsap2, Camsap3,
Camta1, Camta2, Cand1, Cand2, Cant1, Canx, Cap1, Cap2, Capn1, Capn10, Capn12, Capn13, Capn15, Capn2, Capn3, Capn5, Capn7, Capn8, Capn9, Capns1, Caprin1, Caprin2, Capza1, Capza2, Capzb,
Card10, Card11, Card14, Card19, Card6, Card9, Carf, Carhsp1, Carinh, Carm1, Carmil1, Carmil3, Carnmt1, Carns1, Cars1, Cars2, Cartpt, Casc3, Casd1, Cask, Caskin1, Caskin2, Casp1, Casp12, Casp2,
Casp3, Casp4, Casp6, Casp7, Casp8, Casp8ap2, Casp9, Casq1, Casq2, Casr, Cass4, Cast, Castor1, Castor2, Casz1, Cat, Catip, Catsper1, Catsper2, Catsper4, Catsperd, Catspere2, Catsperg1, Catsperz, Cav1,
Cav2, Cav3, Cavin1, Cavin2, Cavin3, Cbarp, Cbfa2t2, Cbfa2t3, Cbfb, Cbl, Cblb, Cblc, Cbll1, Cbln1, Cbln2, Cbln3, Cbr1, Cbr2, Cbr3, Cbr4, Cbs, Cbx1, Cbx2, Cbx4, Cbx5,
Cbx6, Cbx7, Cbx8, Cby1, Cby2, Cby3, Cc2d1a, Cc2d1b, Cc2d2a, Ccar1, Ccar2, Ccbe1, Ccdc102a, Ccdc106, Ccdc107, Ccdc110, Ccdc112, Ccdc116, Ccdc117, Ccdc12, Ccdc120, Ccdc121rt3, Ccdc122, Ccdc124, Ccdc125,
Ccdc126, Ccdc127, Ccdc13, Ccdc134, Ccdc136, Ccdc137, Ccdc138, Ccdc14, Ccdc141, Ccdc146, Ccdc148, Ccdc149, Ccdc15, Ccdc150, Ccdc154, Ccdc157, Ccdc158, Ccdc159, Ccdc160, Ccdc162, Ccdc163, Ccdc167, Ccdc17, Ccdc170, Ccdc171,
Ccdc172, Ccdc174, Ccdc177, Ccdc18, Ccdc180, Ccdc181, Ccdc183, Ccdc184, Ccdc186, Ccdc187, Ccdc188, Ccdc190, Ccdc191, Ccdc192, Ccdc198, Ccdc22, Ccdc24, Ccdc25, Ccdc28a, Ccdc28b, Ccdc3, Ccdc30, Ccdc32, Ccdc33, Ccdc34,
Ccdc38, Ccdc39, Ccdc40, Ccdc42, Ccdc43, Ccdc47, Ccdc50, Ccdc51, Ccdc57, Ccdc59, Ccdc6, Ccdc60, Ccdc61, Ccdc62, Ccdc63, Ccdc66, Ccdc68, Ccdc69, Ccdc71, Ccdc71l, Ccdc73, Ccdc74a, Ccdc77, Ccdc78, Ccdc8,
Ccdc80, Ccdc82, Ccdc83, Ccdc85a, Ccdc85b, Ccdc85c, Ccdc86, Ccdc87, Ccdc88a, Ccdc88b, Ccdc88c, Ccdc89, Ccdc9, Ccdc90b, Ccdc91, Ccdc92, Ccdc92b, Ccdc93, Ccdc97, Ccdc9b, Ccer2, Cchcr1, Ccin, Cck, Cckar,
Cckbr, Ccl12, Ccl17, Ccl2, Ccl22, Ccl24, Ccl25, Ccl27a, Ccl3, Ccl4, Ccl5, Ccl6, Ccl7, Ccl8, Ccl9, Ccm2, Ccm2l, Ccn1, Ccn2, Ccn3, Ccn4, Ccna1, Ccna2, Ccnb1, Ccnb2,
Ccnc, Ccnd1, Ccnd2, Ccnd3, Ccndbp1, Ccne1, Ccne2, Ccnf, Ccng1, Ccng2, Ccnh, Ccni, Ccnj, Ccnjl, Ccnk, Ccnl1, Ccnl2, Ccno, Ccnq, Ccnt1, Ccnt2, Ccny, Ccnyl1, Ccp110, Ccpg1,
Ccr1, Ccr10, Ccr2, Ccr3, Ccr4, Ccr5, Ccr6, Ccr7, Ccr8, Ccr9, Ccrl2, Ccs, Ccsap, Ccser1, Ccser2, Cct2, Cct3, Cct4, Cct5, Cct6b, Cct7, Cct8, Cct8l1, Ccz1, Cd109,
Cd14, Cd151, Cd160, Cd164, Cd180, Cd1d1, Cd2, Cd200, Cd200r1, Cd200r3, Cd200r4, Cd207, Cd209a, Cd209c, Cd22, Cd226, Cd244a, Cd247, Cd248, Cd24a, Cd27, Cd274, Cd276, Cd28, Cd2ap,
Cd2bp2, Cd300a, Cd300c, Cd300c2, Cd300e, Cd300lb, Cd300ld, Cd300ld3, Cd300lf, Cd300lg, Cd302, Cd320, Cd33, Cd34, Cd36, Cd37, Cd38, Cd3d, Cd3e, Cd3g, Cd4, Cd40, Cd44, Cd46, Cd47,
Cd48, Cd5, Cd52, Cd53, Cd55, Cd59a, Cd59b, Cd5l, Cd6, Cd63, Cd68, Cd69, Cd70, Cd72, Cd74, Cd79a, Cd79b, Cd80, Cd81, Cd82, Cd83, Cd84, Cd86, Cd8a, Cd9,
Cd93, Cd96, Cd99l2, Cda, Cdadc1, Cdan1, Cdc123, Cdc14a, Cdc14b, Cdc16, Cdc20, Cdc20b, Cdc23, Cdc25a, Cdc25b, Cdc25c, Cdc26, Cdc27, Cdc34, Cdc37, Cdc37l1, Cdc40, Cdc42, Cdc42bpa, Cdc42bpb,
Cdc42bpg, Cdc42ep1, Cdc42ep2, Cdc42ep3, Cdc42ep4, Cdc42ep5, Cdc42se1, Cdc42se2, Cdc45, Cdc50a, Cdc50b, Cdc50c, Cdc5l, Cdc6, Cdc7, Cdc73, Cdca2, Cdca3, Cdca4, Cdca5, Cdca7, Cdca7l, Cdca8, Cdcp1, Cdcp2,
Cdh1, Cdh10, Cdh11, Cdh12, Cdh13, Cdh16, Cdh17, Cdh18, Cdh2, Cdh20, Cdh22, Cdh23, Cdh24, Cdh3, Cdh4, Cdh5, Cdh6, Cdh7, Cdh8, Cdhr1, Cdhr4, Cdhr5, Cdin1, Cdip1, Cdipt,
Cdiptos, Cdk1, Cdk10, Cdk11b, Cdk12, Cdk13, Cdk14, Cdk15, Cdk16, Cdk17, Cdk18, Cdk19, Cdk2, Cdk20, Cdk2ap1, Cdk2ap2, Cdk4, Cdk5, Cdk5r1, Cdk5r2, Cdk5rap1, Cdk5rap2, Cdk5rap3, Cdk6, Cdk7,
Cdk8, Cdk9, Cdkal1, Cdkl1, Cdkl2, Cdkl3, Cdkl4, Cdkl5, Cdkn1a, Cdkn1b, Cdkn1c, Cdkn2a, Cdkn2aip, Cdkn2b, Cdkn2c, Cdkn2d, Cdkn3, Cdnf, Cdo1, Cdon, Cdpf1, Cdr2, Cdr2l, Cds1, Cds2,
Cdsn, Cdt1, Cdv3, Cdx1, Cdyl, Cdyl2, Ceacam1, Ceacam15, Ceacam16, Ceacam19, Ceacam9, Cebpa, Cebpb, Cebpd, Cebpe, Cebpg, Cebpz, Cebpzos, Cecr2, Cela2a, Cela3b, Celf1, Celf2, Celf3, Celf4,
Celf5, Celf6, Celsr2, Celsr3, Cemip, Cemip2, Cenatac, Cend1, Cenpa, Cenpb, Cenpc1, Cenpe, Cenpf, Cenph, Cenpi, Cenpk, Cenpl, Cenpm, Cenpn, Cenpo, Cenpp, Cenpq, Cenps, Cenpt, Cenpu,
Cenpv, Cenpw, Cenpx, Cep104, Cep112, Cep120, Cep126, Cep128, Cep131, Cep135, Cep152, Cep162, Cep164, Cep170, Cep170b, Cep19, Cep192, Cep20, Cep250, Cep290, Cep295, Cep295nl, Cep350, Cep41, Cep43,
Cep44, Cep55, Cep57, Cep57l1, Cep63, Cep68, Cep70, Cep72, Cep76, Cep78, Cep83, Cep85, Cep85l, Cep89, Cep95, Cep97, Cept1, Cercam, Cerk, Cerkl, Cers1, Cers2, Cers3, Cers4, Cers5,
Cers6, Cert1, Ces1d, Ces1e, Ces1f, Ces2a, Ces2e, Ces2g, Ces3b, Cetn2, Cetn3, Cetn4, Cfap100, Cfap119, Cfap126, Cfap157, Cfap161, Cfap184, Cfap20, Cfap20dc, Cfap210, Cfap221, Cfap251, Cfap263, Cfap298,
Cfap299, Cfap300, Cfap36, Cfap410, Cfap44, Cfap45, Cfap46, Cfap47, Cfap52, Cfap53, Cfap54, Cfap57, Cfap58, Cfap61, Cfap65, Cfap69, Cfap70, Cfap73, Cfap74, Cfap77, Cfap91, Cfap97, Cfap97d1, Cfap97d2, Cfb,
Cfc1, Cfdp1, Cfh, Cfhr1, Cfhr2, Cfl1, Cfl2, Cflar, Cfp, Cga, Cgas, Cggbp1, Cgn, Cgnl1, Cgref1, Cgrrf1, Chac1, Chac2, Chad, Chadl, Chaf1a, Chaf1b, Champ1, Chchd1, Chchd10,
Chchd2, Chchd2l2, Chchd3, Chchd4, Chchd5, Chchd6, Chchd7, Chd1, Chd1l, Chd2, Chd3, Chd4, Chd5, Chd6, Chd7, Chd8, Chd9, Chdh, Chek1, Chek2, Cherp, Chfr, Chga, Chgb, Chi3l1,
Chic1, Chic2, Chid1, Chil3, Chil4, Chil5, Chit1, Chka, Chkb, Chl1, Chm, Chmp1a, Chmp1b2, Chmp2a, Chmp2b, Chmp3, Chmp4b, Chmp4c, Chmp5, Chmp6, Chmp7, Chn1, Chn2, Chodl, Chordc1,
Chp1, Chp2, Chpf, Chpf2, Chpt1, Chrac1, Chrd, Chrdl2, Chrm1, Chrm2, Chrm3, Chrm4, Chrm5, Chrna1, Chrna2, Chrna3, Chrna4, Chrna6, Chrna7, Chrna9, Chrnb1, Chrnb2, Chrnb3, Chrnb4, Chrne,
Chrng, Chst10, Chst11, Chst12, Chst13, Chst14, Chst15, Chst3, Chst4, Chst5, Chst7, Chst8, Chst9, Chsy1, Chsy3, Chtf18, Chtf8, Chtop, Chuk, Churc1, Ciao1, Ciao2a, Ciao2b, Ciao3, Ciapin1,
Ciart, Cib1, Cib2, Cib3, Cib4, Cibar1, Cibar2, Cic, Cidea, Cideb, Cidec, Ciita, Cilk1, Cilp2, Cimap1b, Cimap3, Cimip2b, Cimip2c, Cimip3, Cimip5, Cinp, Cip2a, Cipc, Cirbp, Ciroz,
Cirsr, Cisd1, Cisd2, Cisd3, Cish, Cit, Cited1, Cited2, Cited4, Ciz1, Ckap2, Ckap2l, Ckap4, Ckap5, Ckb, Cklf, Ckm, Ckmt1, Cks1b, Cks2, Clasp1, Clasp2, Clasrp, Clba1, Clca1,
Clca3a1, Clca3a2, Clca4b, Clcc1, Clcf1, Clcn1, Clcn2, Clcn3, Clcn4, Clcn5, Clcn6, Clcn7, Clcnka, Cldn1, Cldn10, Cldn11, Cldn12, Cldn13, Cldn15, Cldn18, Cldn2, Cldn23, Cldn3, Cldn34c1, Cldn4,
Cldn5, Cldn7, Cldn9, Cldnd1, Cldnd2, Clec10a, Clec12a, Clec12b, Clec14a, Clec16a, Clec18a, Clec1a, Clec1b, Clec2d, Clec2i, Clec2l, Clec4a1, Clec4a2, Clec4a3, Clec4a4, Clec4b1, Clec4b2, Clec4d, Clec4e, Clec4g,
Clec4n, Clec5a, Clec7a, Clec9a, Clgn, Clhc1, Clic1, Clic3, Clic4, Clic5, Clic6, Clint1, Clip1, Clip2, Clip3, Clk1, Clk2, Clk3, Clk4, Clmn, Clmp, Cln3, Cln5, Cln6, Cln8,
Clns1a, Clock, Clp1, Clpb, Clpp, Clps, Clpsl2, Clptm1, Clptm1l, Clpx, Clrn1, Clrn3, Clspn, Clstn1, Clstn2, Clstn3, Clta, Cltb, Cltc, Cltrn, Clu, Cluh, Clvs1, Clvs2, Clxn,
Clybl, Cma1, Cmah, Cmas, Cmbl, Cmc1, Cmc2, Cmc4, Cmip, Cmklr1, Cmklr2, Cmpk1, Cmpk2, Cmss1, Cmtm1, Cmtm2a, Cmtm3, Cmtm4, Cmtm5, Cmtm6, Cmtm7, Cmtm8, Cmtr1, Cmtr2, Cmya5,
CN725425, Cnbd2, Cnbp, Cndp2, Cnep1r1, Cnga3, Cngb1, Cngb3, Cnih1, Cnih2, Cnih3, Cnih4, Cnksr1, Cnksr2, Cnksr3, Cnmd, Cnn2, Cnn3, Cnnm1, Cnnm2, Cnnm3, Cnnm4, Cnot1, Cnot10, Cnot11,
Cnot12, Cnot2, Cnot3, Cnot4, Cnot6, Cnot6l, Cnot7, Cnot8, Cnot9, Cnp, Cnppd1, Cnpy1, Cnpy2, Cnpy3, Cnpy4, Cnr1, Cnr2, Cnrip1, Cnst, Cntd1, Cntfr, Cntln, Cntn1, Cntn2, Cntn4,
Cntn5, Cntnap1, Cntnap2, Cntnap4, Cntnap5a, Cntnap5c, Cntrl, Cntrob, Coa3, Coa4, Coa5, Coa6, Coa7, Coa8, Coasy, Cobl, Cobll1, Cog1, Cog2, Cog3, Cog4, Cog5, Cog6, Cog7, Cog8,
Coil, Col11a1, Col11a2, Col12a1, Col13a1, Col15a1, Col16a1, Col17a1, Col18a1, Col19a1, Col1a1, Col1a2, Col20a1, Col22a1, Col23a1, Col25a1, Col26a1, Col27a1, Col28a1, Col2a1, Col3a1, Col4a2, Col4a3, Col4a4, Col4a5,
Col5a1, Col5a3, Col6a2, Col6a3, Col6a5, Col6a6, Col7a1, Col8a1, Col8a2, Col9a2, Col9a3, Colec11, Colec12, Colgalt1, Colgalt2, Colq, Commd1, Commd10, Commd1b, Commd2, Commd3, Commd4, Commd5, Commd6, Commd7,
Commd8, Commd9, Comp, Comt, Comtd1, Cop1, Copa, Copb1, Copb2, Cope, Copg1, Copg2, Coprs, Cops2, Cops3, Cops4, Cops5, Cops6, Cops7a, Cops7b, Cops8, Cops9, Copz1, Copz2, Coq10a,
Coq10b, Coq2, Coq3, Coq4, Coq5, Coq6, Coq7, Coq8a, Coq8b, Coq9, Corin, Coro1a, Coro1b, Coro1c, Coro2a, Coro2b, Coro6, Coro7, Cort, Cotl1, Cox10, Cox11, Cox14, Cox15, Cox16,
Cox17, Cox18, Cox19, Cox20, Cox4i1, Cox4i2, Cox5a, Cox5b, Cox5b-ps, Cox6a1, Cox6a2, Cox6b1, Cox6b2, Cox6c, Cox7a1, Cox7a2, Cox7a2l, Cox7b, Cox7c, Cox8a, Cox8b, Coxfa4, Coxfa4l3, Cp, Cpa1,
Cpa2, Cpa3, Cpa4, Cpa6, Cpap, Cpd, Cpe, Cpeb1, Cpeb2, Cpeb3, Cpeb4, Cped1, Cplane1, Cplane2, Cplx1, Cplx2, Cplx3, Cpm, Cpn1, Cpn2, Cpne1, Cpne2, Cpne3, Cpne4, Cpne5,
Cpne6, Cpne7, Cpne8, Cpne9, Cpox, Cpped1, Cpq, Cpsf1, Cpsf2, Cpsf3, Cpsf4, Cpsf4l, Cpsf6, Cpsf7, Cpt1a, Cpt1b, Cpt1c, Cpt2, Cptp, Cpvl, Cpxm1, Cpxm2, Cpz, Cr1l, Cr2,
Crabp1, Cracd, Cracdl, Cracr2a, Cracr2b, Cradd, Cramp1, Crat, Crb1, Crb3, Crbn, Crcp, Creb1, Creb3, Creb3l1, Creb3l2, Creb3l3, Creb3l4, Creb5, Crebl2, Crebrf, Crebzf, Creg1, Creg2, Creld1,
Creld2, Crem, Crhbp, Crhr1, Crhr2, Crim1, Crip1, Crip2, Crip3, Cript, Cripto, Crisp1, Crisp2, Crispld1, Crispld2, Crk, Crkl, Crlf1, Crlf2, Crlf3, Crls1, Crmp1, Crnkl1, Crocc, Crot,
Crp, Crppa, Crtac1, Crtam, Crtap, Crtc1, Crtc2, Crtc3, Cry1, Cry2, Cryab, Cryba1, Cryba2, Cryba4, Crybb1, Crybb2, Crybb3, Crybg1, Crybg2, Crygc, Cryge, Crygn, Cryl1, Cryz, Cryzl1
